FGF8
Homo sapiens, Enrichr library BioPlex 2017

Set type: proteins that physically interact with the named protein or belong to its complex
Resource: http://bioplex.hms.harvard.edu/

Genes (96):
CDK11B, ANKRD17, PDCD11, PWP2, MRPS9, CWC22, CDK12, RRP8, PTCD3, DDX10, CEBPZ, VANGL1, IFT80, BMS1, DDX31, DDX51, XRN1, LARP1, STRBP, NOC3L, IFT74, WDR11, ANKHD1, DKC1, MYBBP1A,
DDX55, NSA2, AATF, MOV10, PRR3, NAT10, UPF1, MRPL52, H1-6, SDAD1, DHX30, MRPL10, KRR1, GLYR1, RRP12, IFT57, H2AX, NSUN4, RPS3, NOA1, DDX18, RPS16, RBM19, IFT88, URB1,
MRPL40, ARK2N, IFT172, BRIX1, ZFR, NOL8, MRPS30, DDX56, NVL, C17orf75, ANKHD1-EIF4EBP3, DDX54, SRPK1, WDR36, RPS15, MRPL45, CHERP, DDX21, ZC3H8, RPS3A, DAP3, WDR3, AP3B1, GTPBP4, NOC2L,
DHX36, PUM3, YTHDC2, IFT70A, ZCRB1, TRIM71, DDX24, PPAN-P2RY11, TRMT1L, FAM91A1, IFT81, DHX57, RBMS1, IFT52, VANGL2, RPL26L1, NKAPD1, MRPS35, DAXX, MPHOSPH10, REXO4
